Gene set: PMC6995218-12864 2020 6525 MOESM3 ESM.xlsx-D1FED24h Vs D1FAST24h 259 AR-DE-Symbol AR
Species: Homo sapiens
Database: Enrichr library Rummagene transcription factors
Study: PMC6995218
Set type: gene sets mined from supplementary tables of open-access papers
Resource: https://rummagene.com/

Genes (248):
AACS, ACAA1, ACAD11, ACMSD, ACO1, ACOX1, ACSBG2, ACSL1, ADIPOR2, ADSL, AIMP2, AMD1, ANKH, AOPEP, AP3S2, ARHGEF26, ARPC2, ARPC5, ASF1A, ATF4, ATIC, AZIN1, BATF3, BCL2L14, BNIP3,
BPNT1, BRI3BP, CAST, CBR1, CCT4, CCT5, CCT6A, CCT8, CD151, CEPT1, CIDEA, CMPK1, COMT, COQ10B, CREB3L3, CTH, CTNNB1, CTSO, CXXC5, CYB5A, CYP3A43, CYP3A5, CYP4A11, CYP4A22, CYP51A1,
DDX21, DEK, DGKQ, DHCR24, DIO2, DKC1, DMAC2L, DNAJC12, DUSP3, DYNC1LI1, DYNLT1, ECI2, EGFR, EHHADH, EIF1, EIF4EBP1, ELOVL5, ELOVL6, EPCAM, EPHB2, ERG28, FAAH, FADS2, FAH, FBF1,
FBH1, FGF19, FKBP5, FTCD, GFI1B, GGACT, GJA1, GMNN, GNB1, GPI, GPT2, GRAMD1B, GTF3A, HAAO, HADHB, HAL, HAO2, HIPK2, HKDC1, HMGCL, HMGCS1, HMOX2, HNRNPH3, HOOK1, HSD17B7,
HSP90AB1, HSP90AB3P, HSPA5, HYKK, IDH1, IDO2, IGFBP2, INSIG1, IP6K2, IPO9, IRF8, JUN, KARS1, KDELR2, KMO, KRT222, KYNU, L3HYPDH, LDHB, LHFPL5, LHPP, LPCAT3, LPIN2, LRRD1, LSS,
LY6E, LYAR, MAP2, MAPK6, MAT1A, MCCC1, MCEE, ME1, MEIOB, METAP2, METTL23, MOSPD1, MPC1, MRAS, MSMO1, MXD4, NABP1, NADSYN1, NAT1, NAT2, NCALD, NDFIP2, NEFH, NMRK1, NOP58,
NSDHL, NUB1, NUBP2, NUP50, NUP58, NUS1, ODC1, PAH, PAPSS2, PCMTD1, PCNA, PDCD4, PDHA1, PDK3, PDK4, PECR, PGK1, PGM1, PHYHD1, PLIN2, POPDC3, PPFIBP1, PPP1CB, PPP1R3C, PRORP,
PROZ, PRPS2, PSAT1, PSMA5, PSMA7, PSMB2, PSMC6, PSMD6, PSMD7, PUM3, PWP1, PYCR2, RAB1A, RAB6A, RAB6C, RAB6D, RAN, RASD1, RBBP4, REEP6, RHBDD1, RIF1, RNF8, RPA3, RPL13,
RRAD, RRM2, RSU1, SCD, SELENOS, SEPTIN8, SERTAD2, SESN1, SIGIRR, SIRT3, SIRT5, SKAP2, SKP2, SLC16A2, SLC16A5, SLC18B1, SLC25A29, SLC35H1, SLC7A3, SPCS3, SRSF5, STEAP2, SYDE2, TAT, TBCA,
TDO2, TFPI, TIMCC, TINAG, TLNRD1, TMEM120A, TNFSF10, TPST2, TRABD, TRNT1, TYMS, UBE2I, UBE2K, UCK2, UHRF1, UPP2, UROC1, UTP25, VMP1, VSNL1, YARS1, YWHAE, YWHAH
